photoreceptor cell development
Homo sapiens, Harmonizome dataset GO Biological Process Annotations 2023

Development of a photoreceptor, a cell that responds to incident electromagnetic radiation, particularly visible light. (Gene Ontology, GO_0042461)

Link: http://amigo.geneontology.org/amigo/term/GO_0042461
Set type: biological process
Association: gene-biological process associations from curated gene annotations
Measurement: association by literature curation

Genes (15):
RP1, CEP290, ARL3, VEGFA, CDHR1, PCARE, MFSD2A, AHI1, MYO7A, TH, RP1L1, TULP1, DZANK1, CFAP418, RORB
